Organism: Homo sapiens
Source: KEA3, ARCHS4.coexp library
Content: genes co-expressed with the kinase across public RNA-seq samples

Co-expressed genes (300):
RUMY4, PRR11, KIF11, TK1, GINS2, LSM4, SRSF1, AURKA, CCNB2, STIP1, LRR1, HMGB2, TICRR, RUMY1, SGO2, TMEM237, HJURP, H2AZ1, CENPW, ARHGAP11A, EBNA1BP2, E2F7, ZWILCH, GAPDH, RAD54L,
RUMY3, PSRC1, LBR, BIRC5, RAD18, XRCC5, PSMD14, SEPTIN10, TACC3, WDHD1, NUSAP1, NUF2, NDC1, SAE1, KIF24, NUP37, MYO10, RUVBL2, PHF19, KIF22, ERH, NEK2, KIF23, TCP1, PLK1,
SMC4, VRK1, DIAPH3, BARD1, HSPD1, HAT1, CENPI, PLK4, NSD2, TPX2, NCAPG2, GTSE1, MELK, GAS2L3, ARL6IP1, OIP5, RHNO1, NEIL3, FOXM1, CENPF, DEK, G2E3, CENPN, UBE2C, BUB3,
CDCA5, CTNNAL1, SKA3, CCT5, HMGB1P10, DYNC2I2, GPSM2, RACGAP1, PHB1, CDC6, RUMY2, ECT2, NUP205, POC1A, PRMT5, LDHB, UBE2S, NME1, KIF2C, UBE2T, ENO1, PCNA, CCNE2, BUB1, SKA2,
DDIAS, CKAP2L, CDCA8, SUMO2, MZT1, CEP55, RBBP7, XPO1, CCNB1, DSCC1, BRIX1, TUBA1B, PSMC3, RHEB, SPC24, CCNF, ESCO2, PAICS, DEPDC1B, CIP2A, SMC2, KIF14, RAD21, TARS1, KIF4A,
AHCY, SNRPC, TTK, SGO1, TUBG1, CKS2, PIMREG, RPA3, IQGAP3, NUP155, MKI67, CKAP2, ATAD2, CSE1L, DBF4, FANCD2, KPNA2, MND1, CDKN3, ERCC6L, TCF19, CDC45, CCT3, SNRPB, SKP2,
TMEM106C, INCENP, CDC20, KIF20B, PRC1, SHCBP1, LSM5, BANF1, LDHA, CYCS, DSN1, ZWINT, BUB1B, NCAPH, IPO7, NCAPD3, RCC1, CCT8, HMMR, MAD2L1, RFC5, SPAG5, GGH, CDC25A, MTFR2,
XRCC6, POLQ, NDC80, MCM4, GLO1, CTPS1, NEMP1, CKAP5, MRPL51, MGME1, CDK1, SUV39H2, RAD51AP1, TRIP13, CENPU, FBXO5, LIN9, TIMELESS, RRM1, RAN, ILF2, KIF18B, LMNB2, DLGAP5, CACYBP,
BORA, MYBL2, PARPBP, CCNA2, PPIA, TOP2A, CCT4, TRIM59, KNSTRN, H2AX, USP1, ESPL1, BRCA1, CCT2, PTGES3, KMT5A, ASPM, PSMB2, MASTL, HMGB1, FEN1, RNASEH2A, DHFR, TRAIP, E2F8,
KIFC1, EXO1, DEPDC1, SAPCD2, CDC25C, FANCI, FH, CENPE, SSRP1, HASPIN, KIF20A, RAD54B, KPNB1, TYMS, CKS1B, BLM, RRM2, CBX3, ACTL6A, TMPO, EME1, CENPK, AURKB, CDCA2, DTL,
GMNN, CENPH, DARS2, RPL23AP40, CENPO, CDCA3, CYB5B, TMEM97, SACK1D, TROAP, ORC1, DNAJC9, RFC3, HMGN2, LMNB1, KIF18A, ALYREF, TOMM5, CHEK1, RFC4, RANBP1, C1QBP, HMGB3, PRKDC, STIL,
ANLN, CDCA4, PSMA4, POLD2, SPDL1, SUPT16H, MCM10, CLSPN, GINS1, MCM3, TUBB, CENPM, DNA2, PKMYT1, NCAPD2, MCM7, TUBB4B, SASS6, PA2G4, CCT7, CENPA, NCAPG, CCT6A, DTYMK, PCLAF

Kinase: PBK (PDZ binding kinase)
